# Distal convoluted tubular cell, Kidney

Organism: Homo sapiens
Source: CellMarker 2.0
Tissue: Kidney
Condition: normal

Marker genes (1):
- SLC12A3 (solute carrier family 12 member 3): experiment (PMID 34687145)

Cell Ontology: CL:1000507
Papers: Multiplexed droplet single-cell sequencing (Mux-Seq) of normal and transplant kidney. American journal of transplantation : official journal of the American Society of 2021 (PMID 34687145)
